# leg muscle

Organism: Mus musculus
Source: Alliance of Genome Resources curated wild-type expression
Aspect: anatomical structure
Further genes annotated only to more specific terms: 628

Genes expressed here (18):
- Ampd1 (adenosine monophosphate deaminase 1): (TS26, RT-PCR) PMID:27775065; (TS26, western) PMID:27775065
- Bc1 (brain cytoplasmic RNA 1): (TS28, northern) PMID:8904788
- Cdh15 (cadherin 15): (TS24, RNA in situ) PMID:9675053
- Chrna1 (cholinergic receptor nicotinic alpha 1 subunit): (TS28, RNA in situ) PMID:8904788; (TS27, RNA in situ) PMID:8904788; 1 more
- H3c2 (H3 clustered histone 2): (TS28, RT-PCR) PMID:26159997
- H3c6 (H3 clustered histone 6): (TS28, RT-PCR) PMID:26159997
- H3f3a (H3.3 histone A): (TS28, RT-PCR) PMID:26159997
- H3f3b (H3.3 histone B): (TS28, RT-PCR) PMID:26159997
- Myh1 (myosin, heavy polypeptide 1, skeletal muscle, adult): (TS27, immunohistochemistry) PMID:29168801; (TS23, immunohistochemistry) PMID:29168801
- Myh2 (myosin, heavy polypeptide 2, skeletal muscle, adult): (TS27, immunohistochemistry) PMID:29168801; (TS23, immunohistochemistry) PMID:29168801
- Myh4 (myosin, heavy polypeptide 4, skeletal muscle): (TS27, immunohistochemistry) PMID:29168801; (TS23, immunohistochemistry) PMID:29168801
- Pax7 (paired box 7): (TS27, immunohistochemistry) PMID:29168801; (TS23, immunohistochemistry) PMID:29168801
- Slbp (stem-loop binding protein): (TS28, RT-PCR) PMID:26159997
- Spin1 (spindlin 1): (TS23, immunohistochemistry) PMID:29168801; (TS27, immunohistochemistry) PMID:29168801
- Tmod1 (tropomodulin 1): (TS23, western) PMID:20368620
- Tnnc2 (troponin C2, fast): (TS28, RT-PCR) PMID:23775847; (TS26, RT-PCR) PMID:23775847
- Tnni2 (troponin I, skeletal, fast 2): (TS26, RT-PCR) PMID:23775847; (TS28, RT-PCR) PMID:23775847
- Tnnt3 (troponin T3, skeletal, fast): (TS28, RT-PCR) PMID:23775847; (TS26, RT-PCR) PMID:23775847; 1 more

Identifier: EMAPA:36054
Parent terms: is a hindlimb muscle; part of leg
Child terms with annotated genes: upper leg muscle (413); lower leg muscle (309)
